Organism: Homo sapiens
Source: miEAA, miRTarBase mature

microRNAs (36):
hsa-miR-128-1-5p, hsa-miR-128-2-5p, hsa-miR-1343-5p, hsa-miR-148b-3p, hsa-miR-2110, hsa-miR-30a-5p, hsa-miR-30b-5p, hsa-miR-30c-5p, hsa-miR-30d-5p, hsa-miR-30e-5p, hsa-miR-3150a-3p, hsa-miR-3175, hsa-miR-335-5p, hsa-miR-4260, hsa-miR-448, hsa-miR-450a-2-3p, hsa-miR-4643, hsa-miR-4748, hsa-miR-4789-3p, hsa-miR-483-5p, hsa-miR-501-3p, hsa-miR-502-3p, hsa-miR-5572, hsa-miR-5580-3p, hsa-miR-6763-5p,
hsa-miR-6781-5p, hsa-miR-6782-3p, hsa-miR-6810-5p, hsa-miR-6825-5p, hsa-miR-6857-5p, hsa-miR-7-5p, hsa-miR-7106-5p, hsa-miR-766-5p, hsa-miR-8064, hsa-miR-8485, hsa-miR-939-5p

microRNA set: IL21R
